# decreased birth body size

Organism: Mus musculus
Source: Mouse Genome Informatics, Mammalian Phenotype annotations of single-gene genotypes

reduction in average body size at birth compared to controls

Genes whose perturbation gives this phenotype (185):
- Abhd5: Abhd5<tm1.1Rze>/Abhd5<tm1.1Rze> PMID:20023287
- Arhgef28: Arhgef28<tm1.1Ddsr>/Arhgef28<tm1.1Ddsr> PMID:22649559
- Arid1b: Arid1b<em1Hzhu>/Arid1b<em1Hzhu> PMID:28695822
- Baz1b: Baz1b<tm1Ska>/Baz1b<tm1Ska> PMID:19470456
- Bbs1: Bbs1<Gt1Nk>/Bbs1<Gt1Nk> PMID:15322545
- Bbs12: Bbs12<tm1.1Vmar>/Bbs12<tm1.1Vmar> PMID:22958920
- Bbs2: Bbs2<tm1Vcs>/Bbs2<tm1Vcs> PMID:15539463; Bbs2<tm1.1Huss>/Bbs2<tm1.1Huss> PMID:32620959
- Bbs4: Bbs4<tm1Vcs>/Bbs4<tm1Vcs> PMID:15173597; Bbs4<Gt1Nk>/Bbs4<Gt1Nk> PMID:15322545
- Bbs7: Bbs7<tm1Vcs>/Bbs7<tm1Vcs> PMID:23572516
- Bcl11b (B cell leukemia/lymphoma 11B): Bcl11b<m1Jpk>/Bcl11b<tm1Jpk> PMID:23727454
- Bnc2: Bnc2<Gt(pU21)18Imeg>/Bnc2<Gt(pU21)18Imeg> PMID:19706529
- Bpnt2: Bpnt2<tm1.2Aros>/Bpnt2<tm1.2Aros> PMID:30865697
- Brca2: Brca2<tm2.1Sks>/Brca2<tm1Brd> PMID:35365640
- Casp9: Casp9<tm1Mak>/Casp9<tm1Mak> PMID:9708736
- Chd2: Chd2<Gt(RRBO46)Byg>/Chd2<+> PMID:19137022
- Chmp1a (charged multivesicular body protein 1A): Chmp1a<Gt(XC472)Byg>/Chmp1a<Gt(XC472)Byg> PMID:30044992
- Chuk: Chuk<tm1Mka>/Chuk<tm1Mka> PMID:10195896
- Chy9: Chy9/Chy9<+>
- Clic4: Clic4<tm1.1Yus>/Clic4<tm1.1Yus> PMID:22613027
- Cnot3: Cnot3<tm1.1Tya>/Cnot3<+> PMID:21897366
- Copb2: Copb2<em1Rstot>/Copb2<em2Rstot> PMID:29036432
- Cplane1: Cplane1<b2b012Clo>/Cplane1<b2b012Clo> PMID:25877302
- Cyld (CYLD lysine 63 deubiquitinase): Cyld<tm1.1Gmos>/Cyld<tm1.1Gmos> PMID:19412431
- Dact1: Dact1<tm1Yegc>/Dact1<tm1Yegc> PMID:20145239
- Dhcr7: Dhcr7<tm1Gst>/Dhcr7<tm1Gst> PMID:15005800
- Dhrs3: Dhrs3<tm1Lex>/Dhrs3<tm1Lex> PMID:24005908
- Dmtf1: Dmtf1<tm1Cjs>/Dmtf1<tm1Cjs> PMID:10898794
- Dnajb9: Dnajb9<Gt(KST256)Byg>/Dnajb9<Gt(KST256)Byg> PMID:24336520
- Dock1: Dock1<tm1Jfco>/Dock1<tm1Jfco> PMID:18820033
- Dse: Dse<tm1Mmac>/Dse<tm1Mmac> PMID:19687302
- Dsg4: Dsg4<lah-J>/Dsg4<lah-J> PMID:10839719
- Dym: Dym<Gt(GTR1.3)1Rul>/Dym<Gt(GTR1.3)1Rul> PMID:18852472
- Ehmt1 (euchromatic histone methyltransferase 1): Ehmt1<tm1Bzhu>/Ehmt1<tm1Bzhu> PMID:25637356
- Elp1: Elp1<tm1.2Id>/Elp1<tm1.2Id> PMID:22922231; Elp1<tm1.1Id>/Elp1<tm1.2Id> PMID:22922231
- Epas1: Epas1<tm1Fong>/Epas1<tm1Fong> PMID:10880563
- Ercc1: Ercc1<tm1Dwm>/Ercc1<tm1Dwm> PMID:8275084
- Fanci: Fanci<tm1.1Itl>/Fanci<tm1.1Itl> PMID:31219578
- Fat4: Fat4<tm1.1Hmc>/Fat4<tm1.1Hmc> PMID:18604206; Fat4<tm2Hmc>/Fat4<tm2Hmc> PMID:18604206
- Fbxl12: Fbxl12<tm1Kei>/Fbxl12<tm1Kei> PMID:26124079
- Fbxo38: Fbxo38<em1Crmk>/Fbxo38<em1Crmk> PMID:35769260
- Fgf18: Fgf18<tm1Dor>/Fgf18<tm1Dor> PMID:11937493
- Fgfr2: Fgfr2<m1Sgg>/Fgfr2<+> PMID:20503384
- Fgfrl1: Fgfrl1<tm1.1Ptew>/Fgfrl1<tm1.1Ptew> PMID:19383940
- Fkrp: Fkrp<tm1Itl>/Fkrp<tm1Itl> PMID:20675713
- fl: fl/fl
- Foxi3 (forkhead box I3): Foxi3<em1Ybz>/Foxi3<em1Ybz> PMID:37041148
- Foxj1: Foxj1<tm1Bph>/Foxj1<tm1Bph> PMID:9739041
- Frl: Frl<a>/Frl<+> PMID:6863894; Frl<b>/Frl<+> PMID:6863894; Frl<c>/Frl<+> PMID:6863894
- Gba1: Gba1<tm2Rlp>/Gba1<tm2Rlp> PMID:9482915
- Gena111: Gena111/Gena111<+>
- Gena115: Gena115/Gena115<+>
- Gena15: Gena15/Gena15<+>
- Gena287: Gena287/Gena287<+>
- Glg1: Glg1<tm1Brle>/Glg1<tm1Brle> PMID:20530870
- Gnas: Gnas<Oedsml>/Gnas<+> PMID:15273687; Gnas<tm1Lsw>/Gnas<+> PMID:9671744
- Gphr: Gpr89<ex>/Gpr89<ex> PMID:32220963
- Greb1 (gene regulated by estrogen in breast cancer protein): Greb1<em1Rkom>/Greb1<em1Rkom> PMID:38431630
- gs: gs/gs
- Gsc: Gsc<tm1Pgr>/Gsc<tm1Pgr> PMID:7555718
- Gt(ROSA)26Sor: Gt(ROSA)26Sor<tm2.1(CAG-PSTPIP1*)Dtg>/Gt(ROSA)26Sor<+> PMID:23293022
- Hat1: Hat1<tm1.1Mrpa>/Hat1<tm1.1Mrpa> PMID:23754951; Hat1<tm1.1Mrpa>/Hat1<+> PMID:31290578
- Hba: Hba<b3(th)>/Hba<+> PMID:7450330
- Hbb: Hbb<tm2Unc>/Hbb<tm2Unc> PMID:9490703
- Hdac2: Hdac2<tm1.2Pmt>/Hdac2<tm1.2Pmt> PMID:20194438
- Hnrnpd: Hnrnpd<tm1Rjsc>/Hnrnpd<tm1Rjsc> PMID:17085481
- Hoxb: Hoxb<tm1Brd>/Hoxb<tm1Brd> PMID:10885747
- Hsd17b2: Hsd17b2<tm1Mpo>/Hsd17b2<tm1Mpo> PMID:18048640
- Hw: Hw/Hw<+>
- Ift25: Ift25<tm1a(EUCOMM)Wtsi>/Ift25<tm1a(EUCOMM)Wtsi> PMID:22595669; Ift25<tm1b(EUCOMM)Wtsi>/Ift25<tm1b(EUCOMM)Wtsi> PMID:22595669
- Ift80: Ift80<Gt(AN0245)Wtsi>/Ift80<Gt(AN0245)Wtsi> PMID:21227999
- Igf2: Igf2<tm1Wrk>/Igf2<+> PMID:11017078
- Ilf3: Ilf3<tm1Pnk>/Ilf3<tm1Pnk> PMID:15746098
- Ilk: Ilk<tm8.1Ref>/Ilk<tm8.1Ref> PMID:19829382; Ilk<tm9.1Ref>/Ilk<tm9.1Ref> PMID:19829382
- Irs2: Irs2<tm1Mfw>/Irs2<tm1Mfw> PMID:9495343
- Jak1: Jak1<M1Mhda>/Jak1<+> PMID:23791841
- Kcnj13: Kcnj13<tm1(KOMP)Vlcg>/Kcnj13<tm1(KOMP)Vlcg> PMID:26402555
- Kdm6a: Kdm6a<Gt(RRA094)Byg>/Y PMID:23028370; Kdm6a<tm1b(EUCOMM)Wtsi>/Y PMID:23028370
- Kif1a: Kif1a<tm1Noh>/Kif1a<tm1Noh> PMID:9548721
- Kmt2a: Kmt2a<tm1Sjk>/Kmt2a<+> PMID:7477409; Kmt2a<tm1(AFF1)Ksy>/Kmt2a<+> PMID:16551973
- Lamp2: Lamp2<tm1.2Ces>/Y PMID:34459252
- Llgl2 (LLGL2 scribble cell polarity complex component): Llgl2<Gt(XS0846)Wtsi>/Llgl2<Gt(XS0846)Wtsi> PMID:21606200
- Lrp6: Lrp6<Cd>/Lrp6<Cd>
- Lztfl1: Lztfl1<tm1.3Zpl>/Lztfl1<tm1.3Zpl> PMID:30423168
- Mad2l1bp: Mad2l1bp<tm1.2Itl>/Mad2l1bp<tm1.2Itl> PMID:27374329
- Mad2l2: Mad2l2<tm1Ymu>/Mad2l2<tm1Ymu> PMID:23463509
- Micu1: Micu1<em#Fink>/Micu1<em#Fink> PMID:27477272
- Minute: Minute/Minute<+> PMID:11923202; Minute/Minute<+> PMID:11001929
- Mir127: Mir127<tm1.1Acfs>/Mir127<+> PMID:26138477
- Mnt: Mnt<tm1.1Awb>/Mnt<tm1.1Awb> PMID:15028671
- Mut1045: Mut1045/Mut1045<+>
- Mut1048: Mut1048/Mut1048<+>
- Mut1064: Mut1064/Mut1064<+>
- Mut1069: Mut1069/Mut1069<+>
- Mut1091: Mut1091/Mut1091<+>
- Mut1154: Mut1154/Mut1154<+>
- Mut1264: Mut1264/Mut1264<+>
- Mut1305: Mut1305/Mut1305<+>
- Mut1454: Mut1454/Mut1454<+>
- Mut1681: Mut1681/Mut1681<+>
- Mut1696: Mut1696/Mut1696<+>
- Mut1704: Mut1704/Mut1704<+>
- Mut549: Mut549/Mut549<+>
- Mut778: Mut778/Mut778<+>
- Mut873: Mut873/Mut873<+>
- Mut921: Mut921/Mut921<+>
- Muts1/14: Muts1/14/Muts1/14
- Myc: Myc<tm1.1(Nmyc1)Fwa>/Myc<tm1.1(Nmyc1)Fwa> PMID:10837031
- Mycbp2: Mycbp2<m274-4Tpo>/Mycbp2<m274-4Tpo> PMID:19391113
- Nabp2: Nabp2<tm1.2Kkha>/Nabp2<tm1.2Kkha> PMID:23408915; Nabp2<tm1.1Schg>/Nabp2<tm1.1Schg> PMID:23459151
- Ncoa6: Ncoa6<tm1Hhs>/Ncoa6<+> PMID:15143190
- Nek1: Nek1<kat-2J>/Nek1<kat-2J> PMID:9070925
- Nes: Nes<tm1Dopa>/Nes<tm1Dopa> PMID:20963821
- Nipbl: Nipbl<Gt(RRS564)Byg>/Nipbl<+> PMID:19763162; Nipbl<tm1.2Hpt>/Nipbl<+> PMID:24700590
- Ola1: Ola1<Gt(OST312288)Lex>/Ola1<Gt(OST312288)Lex> PMID:27481995
- Opa3: Opa3<m1Votr>/Opa3<m1Votr> PMID:18222992
- Pappa: Pappa<tm1Cac>/Pappa<tm1Cac> PMID:14973274
- Pax6: Pax6<Sey-2H>/Pax6<+>; Pax6<Sey-3H>/Pax6<+>
- Pax7: Pax7<tm1.1(HBEGF,-EYFP)Mal>/Pax7<tm1.1(HBEGF,-EYFP)Mal> PMID:21828093
- Pdpk1: Pdpk1<tm1Mlw>/Pdpk1<tm1Mlw> PMID:12110585
- Pds5a: Pds5a<Gt(RRM243)Byg>/Pds5a<Gt(RRM243)Byg> PMID:19412548
- Pds5b: Pds5b<tm1Jmi>/Pds5b<tm1Jmi> PMID:17652350
- Pex7: Pex7<tm1Nbra>/Pex7<tm1Nbra> PMID:20060764
- Pfdn1: Pfdn1<Gt(GTR1.3)1Rul>/Pfdn1<Gt(GTR1.3)1Rul> PMID:18566413
- Pik3cb (phosphatidylinositol-4,5-bisphosphate 3-kinase catalytic subunit beta): Pik3cb<tm1.1Ehi>/Pik3cb<tm1.1Ehi> PMID:18780892
- Pikfyve: Pikfyve<Gt(AT0926)Wtsi>/Pikfyve<Gt(AT0926)Wtsi> PMID:23047693
- Pkdcc: Pkdcc<tm1Hssk>/Pkdcc<tm1Hssk> PMID:19097194; Pkdcc<tm1.1Mask>/Pkdcc<tm1.1Mask> PMID:19465597; Pkdcc<tm1Belo>/Pkdcc<tm1Belo> PMID:21553379; 1 more
- Pknox1: Pknox1<Gt(OST71835)Lex>/Pknox1<Gt(OST71835)Lex> PMID:16314502
- Pogz: Pogz<em1Tnkw>/Pogz<+> PMID:32103003
- Pomgnt2: Pomgnt2<tm1Kkat>/Pomgnt2<tm1Kkat> PMID:24256719
- Ppp1r15b: Ppp1r15b<tm1Dron>/Ppp1r15b<tm1Dron> PMID:19181853
- Ptp4a2: Ptp4a2<Gt(AQ0673)Wtsi>/Ptp4a2<Gt(AQ0673)Wtsi> PMID:22791713
- Pygo2: Pygo2<tm1.2Xdai>/Pygo2<tm1.2Xdai> PMID:17458864
- Rabl3: Rabl3<xm>/Rabl3<em1Btlr> PMID:32220963
- Rad23b: Rad23b<tm1Gvh>/Rad23b<tm1Gvh> PMID:11809813
- Rasa3 (RAS p21 protein activator 3): Rasa3<scat>/Rasa3<scat> PMID:22773809
- Rf: Rf/Rf
- Rfx3 (regulatory factor X, 3 (influences HLA class II expression)): Rfx3<tm1.1Wrth>/Rfx3<tm1.1Wrth> PMID:15121860; Rfx3<tm2.1Wrth>/Rfx3<tm2.1Wrth> PMID:15121860
- Rnaseh2b: Rnaseh2b<tm1a(EUCOMM)Wtsi>/Rnaseh2b<tm1a(EUCOMM)Wtsi> PMID:22802351
- Rnd3: Rnd3<Gt(OST364657)Lex>/Rnd3<Gt(OST364657)Lex> PMID:21552537
- Ror2: Ror2<Tn(pb-ZG-s)1.1Mrc>/Ror2<Tn(pb-ZG-s)1.1Mrc> PMID:17572674
- Rpl5: Rpl5<Skax23-Jus>/Rpl5<+> PMID:34464976
- Rplp1 (ribosomal protein lateral stalk subunit P1): Rplp1<tm1.1Melt>/Rplp1<tm1.2Melt> PMID:24959908
- Runx2: Runx2<tm1Ldq>/Runx2<tm1Ldq> PMID:15007057; Runx2<tm1Ldq>/Runx2<+> PMID:15007057
- Ryr1 (ryanodine receptor 1, skeletal muscle): Ryr1<tm1.1Dhm>/Ryr1<tm1.1Dhm> PMID:18003898
- Scn1a: Scn1a<em1Anord>/Scn1a<em1Anord> PMID:33910599
- Segd: Segd/Segd<+>
- Shox2: Shox2<tm2(SHOX_a)Ypc>/Shox2<tm2(SHOX_a)Ypc> PMID:21454626
- Shsm: Shsm/Shsm<+>
- Slc10a7: Slc10a7<tm1a(EUCOMM)Hmgu>/Slc10a7<tm1a(EUCOMM)Hmgu> PMID:30082715
- Slc17a6: Slc17a6<tm1.1Kldr>/Slc17a6<tm1.1Kldr> PMID:17122055
- Slc18a2: Slc18a2<tm1Mca>/Slc18a2<tm1Mca> PMID:9427251
- Slc34a1: Slc34a1<tm1Hten>/Slc34a1<tm1Hten> PMID:9560283
- Slc4a2: Slc4a2<tm1Ges>/Slc4a2<tm1Ges> PMID:15123620
- Slc4a4: Slc4a4<tm1Ges>/Slc4a4<tm1Ges> PMID:17192275
- Slc7a7 (solute carrier family 7 (cationic amino acid transporter, y+ system), member 7): Slc7a7<Gt(OST41878)Lex>/Slc7a7<Gt(OST41878)Lex> PMID:17376816
- Smad7 (SMAD family member 7): Smad7<tm1Rheu>/Smad7<tm1Rheu> PMID:16709837
- Smarcad1: Smarcad1<tm1Gos>/Smarcad1<tm1Gos> PMID:10415348
- Snap29 (synaptosomal-associated protein 29): Snap29<tm1b(EUCOMM)Wtsi>/Snap29<tm1b(EUCOMM)Wtsi> PMID:26747696
- Sox17 (SRY (sex determining region Y)-box 17): Sox17<SHIVA>/Sox17<+> PMID:25141153
- Sp3: Sp3<tm1Sus>/Sp3<tm1Sus> PMID:10675334
- spc (sparse coat): spc/spc PMID:16028229
- Srsf5: Srsf5<em1Nju>/Srsf5<em1Nju> PMID:34622152
- Stim1: Stim1<tm1.1Kuro>/Stim1<tm1.1Kuro> PMID:18059272
- Stxbp3: Stxbp3<tm1Yt>/Stxbp3<tm1Yt> PMID:15690082
- Syne1: Syne1<tm1.1Mcn>/Syne1<tm1.1Mcn> PMID:19008300
- Tbx18: Tbx18<tm1Akis>/Tbx18<tm1Akis> PMID:15155583; Tbx18<tm1.1Akis>/Tbx18<tm1.1Akis> PMID:15155583
- Tcf7l2: Tcf7l2<em1Nobr>/Tcf7l2<em1Nobr> PMID:21673050; Tcf7l2<em2Nobr>/Tcf7l2<em2Nobr> PMID:21673050; Tcf7l2<em3Nobr>/Tcf7l2<em3Nobr> PMID:21673050
- Tet1: Tet1<tm1.1Jae>/Tet1<tm1.1Jae> PMID:21816367; Tet1<Gt(RRG140)Byg>/Tet1<Gt(RRG140)Byg> PMID:28504700
- Tex19.1: Tex19.1<tm1.2Ics>/Tex19.1<tm1.2Ics> PMID:23674551
- Tsn: Tsn<Gt(OST63223)Lex>/Tsn<Gt(OST63223)Lex> PMID:12944470
- Ubr4: Ubr4<Tg(Tyr)2393A-1Ove>/Ubr4<Tg(Tyr)2393A-1Ove>
- Ufde: Ufde/Ufde<+>
- ur: ur/ur
- Uros: Uros<tm1Cged>/Uros<tm1Cged> PMID:16314073
- us (urogenital syndrome): us/us
- Usf2: Usf2<tm1Msw>/Usf2<tm1Msw> PMID:9520440
- Vamp5: Vamp5<tm1(KOMP)Vlcg>/Vamp5<tm1(KOMP)Vlcg> PMID:29330887
- Wdfy3: Wdfy3<Tn(pb-Act-RFP)1.1Zhu>/Wdfy3<Tn(pb-Act-RFP)1.1Zhu> PMID:30428088
- Xpna: Xpna/Xpna
- Xpnpep1: Xpnpep1<Gt(S22-1B1)Sor>/Xpnpep1<Gt(S22-1B1)Sor> PMID:23131567
- Yy1: Yy1<tm2Yshi>/Yy1<tm2Yshi> PMID:16611997
- Zdhhc16: Zdhhc16<tm1Goff>/Zdhhc16<tm1Goff> PMID:26644582
- Zfp462: Zfp462<Tn(pb-Act-RFP)1.090115023-HRAZhu>/Zfp462<Tn(pb-Act-RFP)1.090115023-HRAZhu> PMID:27621227
- Zfp871: Zfp871<tm1a(EUCOMM)Wtsi>/Zfp871<tm1a(EUCOMM)Wtsi> PMID:34257081
- Zswim8: Zswim8<em#Dpbl>/Zswim8<em#Dpbl> PMID:37532519

Further genes annotated to more specific terms (95):
Dgat2, Tnni2, Igf1r, Frem2, Dnajc6, Hnrnpu, Prmt7, Rps19, Dusp16, Glis3, Gga2, Plagl1, can, Mut1544, Gnasas1, Apex2, Hipk2, Rraga, Sc5d, Cdo1, Aifm1, Azin1, Mut1488, Mut1556, Igfbp4,
Pgf, Cebpa, Xirp2, Li, Rgcc, Sec23b, Hp1bp3, Alkbh1, Cyp7a1, Ank1, Stpy, Erbb3, Polb, Hells, Grid2, Errfi1, Utf1, Lin28a, Ghr, Sprn, Adra2b, Slc52a3, Mut640, Dnmt3b, Snrpn,
Igf1, Pappa2, Clp1, Tks, Intu, Bmp7, Oga, Sox11, Nedd4, Dgkd, Gdf5, Nrdc, Esr1, Eif4e2, Sepsecs, Dnm2, Bub1, Cited1, Elovl1, Zfp750, Gga3, Igf2bp1, Atg3, Mut1602, Cybb,
Irs1, Mapk6, Abca12, Chst14, Usp29, Adrm1, Wdr48, Pnpla1, Dkf, Nipal4, Pptc7, Hmga2, Olfm1, Esrrg, Krt16, Gga1, Pkp1, Nek7, ag, Mut1679

Identifier: MP:0009703
Synonyms: reduced birth body size
Parent terms: is a abnormal birth body size
Child terms with annotated genes: decreased birth weight (133)
